Organism: Homo sapiens
Source: Harmonizome dataset CCLE Cell Line Gene Expression Profiles
Set type: cell line
Association: gene-cell line associations by differential expression of gene across cell lines
Measurement: gene expression by microarray

High expression (233):
NUDT6, DMRTC2, LINC00320, PSTK, IL7R, STX8, MAP1LC3A, NKAPL, SNX24, PAGE5, SLC16A8, LOC100130111, FSTL3, TCP11, CRACDL, ZNF542P, FBXO44, KLHL35, RABL6, ZFAND2A, ZFR2, LOC375196, TAF7L, ARSK, HEXB,
ABCA17P, SYT15, PKD1L1-AS1, CHLSN, PRR18, CTSZ, TAX1BP1, SAMD11, SPMIP8, LTF, ZNF541, NDUFS4, PRR19, TDRD10, ZNF583, TMEM120A, SAMD9, SHE, CBLN1, AP1S1, ZNF540, GCC1, PINK1, NME7, RNF32-DT,
PSG4, MAN2B2, WDR88, LOC100506286, BAD, SYNGR3, GRK1, MAPK8, ATG12, TRAPPC1, ULK2, ZNF582, LIMK1, ZNF300P1, MAPK11, ZNF593, LYPD5, GFRA1, ELOB, TCAM1P, MXRA7, LOC286370, ART5, ADA, LOC100505715,
CCNH, HIBADH, HUS1, LOC100505570, MOV10L1, KCTD7, ZNF471, ZFP30, MTSS2, BDNF-AS, CCN5, FZD9, FBXO2, CPA4, RNF14, PCDHGB5, TENT5B, GPRIN2, L1CAM, ACOT8, LOC100506016, INHBA, LRRC3B, NT5C3B, CCBE1,
SERPINE1, BLVRA, LOC100507201, ADGRB2, NXPH2, SPMIP4, NDRG3, LOC151174, VWA5B1, ERGIC1, DIO2, NAA10, TMEM248, C10orf67, SPDYA, SLC2A4RG, PMS2P1, YKT6, POSTN, MRPL17, CLIC3, ADAMTS16, CNTD1, IFT22, RAB9BP1,
KIF17, TSPAN17, LOC100507054, CUTA, STAG3L4, TRAV24, ZDHHC24, RFNG, LOC400692, STAG3, IL11, BRI3, ZMAT5, SYCE2, SCP2D1, SHC3, SOX30, GBP5, SAP30BP, TLX3, DYNLRB1, NPTX2, TTPAL, NPHP1, FCHSD1,
BCORP1, MAPK9, KIF1C, FADS3, TSR3, ZNF502, NEFH, OSER1, ELL2, ZNF354C, POLR2J, ZNF404, DHRS2, CDK5, FLJ31356, SLC22A5, NSUN5, ZCWPW1, YIPF5, IFT56, FBLN2, ACTL9, TMED9, NANOS2, MEI1,
NPPB, TPM1, TNIP2, RHBDD2, PSMC2, MEIOB, ZNF560, ZNF783, POP7, AQP11, IQCH, CFAP43, ZFP2, BBS9, MIR3936HG, FAM216B, LY6K, C3orf36, MALSU1, PITPNM3, SLC16A3, CD151, LINC00290, BMP1, DNMT3L,
LOC100506504, SLC66A3, LOC100506999, CTSH, PPP3R2, RGS11, ODAPH, RAB32, FBXL2, NDUFA2, RANBP17, APOBEC3D, TTC38, RP1L1, PRAMEF12, POTEKP, HYI, LINC01554, PIGT, ZNF800, CYP1B1-AS1, GTF2IRD1, SFTA1P, ZNF208, ACD,
BCL7C, ERGIC3, KRTAP7-1, C19orf18, AGAP3, DRD1, ROMO1, ALDH1L1

Low expression (189):
DYNC1LI1 LOC91450 DHDH KCNAB3 FCGR3B SMARCA5 NEK9 TKTL2 LOC100506790 AP5M1 EP300 BAAT LINC00528 GABARAPL3 PNLDC1 TNP1 C2 PPP4R3A PHF24 B4GALNT2 RDH11 EAPP FERMT3 RTBDN TOMM40L
VCPKMT SNW1 PPY2P THOC6 DNAAF2 RC3H1 NF2 PABPC1L MARK3 RAPGEF3 HBS1L ATF7IP ELF2 GSTZ1 ABCD4 GSTO1 BTBD7 DEPDC1 MOAP1 BAG5 SRP54 STMN4 TRIM63 TACC1 CPB1
PGF TRAPPC6B PRORP SCD USF1 SP2 ADAM2 RCOR1 CHRNE PRPF39 NEMF FBXO34 SLC39A9 GDF11 SLC9C2 SERPINI2 TCEAL8 CCNT2 TMED10 MAPK1IP1L MED6 GPR12 MIDEAS RNASE2 GSKIP
PROM1 LRBA OR10J1 KSR1 ZNF839 ZBTB1 AP1AR SRSF5 NPM3 PRR35 CHRNA4 ATG14 MBIP GRIK1-AS1 BDH2 SPTSSA CCL1 GNPDA2 ZP1 LILRB4 RAD51B ATXN3 ZGLP1 VIL1 EXOC5
DCAF5 LOC145845 PHOX2B CHRNG DDX24 RBM25 DYRK4 KCNMB1 ZFYVE26 PPM1A LINC02860 TRBV7-8 CCNK SERP2 BAZ1A F11 MNAT1 MAP3K12 LOC100506371 SPINK7 PASD1 TLR5 BCL11B TIFA ABCE1
YY1 TMEM121B CASQ2 WDR20 SOCS4 PALD1 STPG4 GEMIN2 PRR32 NAA30 HOXA3 FBXW7 BAZ2B NPFFR2 IFNA10 TASL ANKS4B IVD REC114 CFAP418 AKAP6 HEATR4 ARID4A OR2L1P USP38
MYH7B RPRD1A DCANP1 FBXO11 LARP7 KPNA5 TBX15 MTHFD1 ARF6 STRN3 STARD7 CPNE6 HSD3B2 ERO1A COXFA4L2 DTX3 PRMT6 SUSD6 ADD3 CPSF2 COL22A1 TRAFD1 LINC02877 ZPBP PRM2
RCC2 UNK METTL14 NRDE2 GLMP LINC00261 ALLC NR6A1 TMEM184C WDR89 TRIML1 OR5I1 GABRB2 HK2

Gene set: LOUNH91
disease: carcinoma, squamous cell (Cell Line Ontology, CLO_0007376)
